Disease: deafness-dystonia-optic neuronopathy syndrome
Species: Danio rerio
Database: Alliance of Genome Resources disease annotations
Description: A mitochondrial metabolism disease that is characterized by hearing loss that begins early in life, problems with movement, impaired vision, and behavior problems, and has material basis in mutations in the TIMM8A gene resulting in abnormal protein transport within the mitochondria.
Identifier: DOID:0050757
Synonyms: DDP; DDS; deafness (DFN-1) dystonia, mental deficiency and blindness; deafness-dystonia-optic atrophy syndrome; deafness dystonia syndrome; Jensen syndrome
Parent terms: is a cortical deafness; is a intellectual disability; is a dementia; is a syndrome; is a dystonia; is a optic atrophy; is a mitochondrial metabolism disease; is a Deaf-Blind Disorders
Evidence codes: IEA electronic annotation

Associated genes (3):
- timm13 (translocase of inner mitochondrial membrane 13 homolog (yeast)): implicated via orthology, IEA based on TIM13 (Sce)
- timm8a (translocase of inner mitochondrial membrane 8 homolog A (yeast)): implicated via orthology, IEA based on TIM8 (Sce), TIMM8A (Hsa), Timm8a1 (Mmu), ddp-1 (Cel)
- timm8b (translocase of inner mitochondrial membrane 8 homolog B (yeast)): implicated via orthology, IEA based on TIM8 (Sce), ddp-1 (Cel)
